cellular response to glucose stimulus
Homo sapiens, Harmonizome dataset GO Biological Process Annotations 2015

Any process that results in a change in state or activity of a cell (in terms of movement, secretion, enzyme production, gene expression, etc.) as a result of a glucose stimulus. (Gene Ontology, GO_0071333)

Link: http://amigo.geneontology.org/amigo/term/GO:0071333
Set type: biological process

Genes (38):
CPB2, PRKACA, GJB6, STAR, RACK1, KCNJ11, TH, AACS, CYP7A1, PCK2, PAX6, NPTX1, TJP1, GAS6, CMA1, ZNF236, UCP2, VCAM1, NOX4, CYBA, GRIK5, PPP3CA, ICAM1, ERN1, APOC3,
SLC29A1, SERPINF1, PAX2, GATA4, GPER1, SIN3A, IRS2, XBP1, PDK3, NEUROD1, SOX4, SRF, LGALS1
